Transcription factor: ATOH7 (atonal bHLH transcription factor 7)
Species: Homo sapiens
Database: ChEA3 tissue library, colon
Content: genes co-expressed with the factor in samples of this tissue

Co-expressed genes (300):
HMGN1P35, P2RX6P, RP11-60C6.5, RP11-1378G18.1, AC000095.9, SMIM45, PSAT1P1, BAMBI, STOX1, GTF2IP5, GNAT3, RPL38P4, KCNJ11, H2BC27P, RPS24, CLPSL2, IGFL2, RP11-274J15.2, GPR15, CD36, LSM11, AC007326.9, H2BC12L, AD000091.3, RP11-659P15.2,
EPHA1, ZNRF3, GLS2, CCDC187, MSX2, TYSND1, OXR1, RPS4X, DNA2, AXIN2, XPOTP1, LRP8, PRDM12, DDX50, RPL17P22, RP11-496I2.5, KCNB2, EEF1E1P1, RP11-565H13.3, EEF2, TOB2P1, CAMK2N2, H2AC11, IFNA1, RP11-439M15.1,
NOTUM, PTPRU, IMPDH2, RPL22L1, RGS9BP, VARS2, RPS18, RPLP0, RP11-472B18.1, ADCK2, H2BP1, H2AC12, MEMO1P1, SAPCD2, LL0XNC01-131B10.2, AIF1L, NKX2-5, FAIM, RP11-815J4.7, PPA1, RP11-728K20.1, CBX8, KRT16, ZNF204P, S100A5,
MSH2, H1-2, EEF1G, PALS2, RPSAP47, CR392000.1, GRHL3, HSF2BP, ZNF74, NAPG, KLK7, DGCR5, CCDC87, RPS7, TMIE, BRF1, TSPEAR, TANC1, EPYC, KIF11, RP11-342M1.7, ATF4P4, ANP32D, IGFL3, H2AC7,
QNG1, KRT85, PTPRO, RP11-638O6.1, H4C3, RP11-667F9.1, RPL10A, PPIAL4C, AC073850.6, H2BC12, H2BC17, MBOAT2, EGFR, C1orf53, MINDY2, CDC14B, EPOP, TFAM, UBR7, MIMS3P, RTN4R, RP11-53I6.1, WDHD1, RP11-674E16.1, ARMC2,
RP11-723O4.6, RP11-85G20.2, WDR45BP1, XXYLT1, H3C7, SLBP, FAM201B, ZNF878, HMGB3P6, RPS19, RNF224, H1-4, NDP, PRTFDC1, H2BC5, PSMC6, EMX1, CPOX, TCF19, GPER1, EEF1GP1, KRTAP12-1, MT4, LA16C-349E11.1, ABCA3,
RP11-411B10.8, RP5-1009N12.1, IFNA13, HEXIM2, RPSAP61, H3C2, CENPA, JAG2, RPL12, PMPCB, H2AC13, FAM53A, PTK7, TXNRD3, RANP1, RPL32P29, RPL4, GXYLT1P3, MAP6D1, H3C10, PCNAP3, KCNA4, AL021546.6, YEATS4, AP000350.10,
PPIAP9, TMA16P1, PAK6, EIF1AX, NEK2, BRD7, LANCL1, LYRM1, PHKA1, HESX1, WIPI2, RP11-355O1.7, BMI1, TMEM38B, RPUSD4, RPL36AP15, DPY19L1P2, RPS25, H4C2, ARID3C, AC091654.7, RPS23P9, RPL37A, RPSAP14, EML5,
RPS9, RPS3A, SUZ12, CYCSP25, FZD7, RHEBP2, H1-6, RP11-736N17.11, F12, RPS10, TECTB, RP11-468N14.1, AK3P3, SETP21, RPSAP65, RP11-402D21.3, H2AZ2, RP11-5P18.10, MTATP6P30, KRT18P50, RP11-371A22.1, RP11-232D9.1, RPS6, AC073264.10, AC092570.3,
ZDHHC20P4, SMPD4P2, H2BC9, DLGAP5, OR10G9, OR6C72P, PPM1AP1, SOST, OR5M4P, CDY5P, CDY9P, ATP5MC1P8, ZNF736P10Y, CTB-147N14.7, PRDX3P3, RP11-168P6.2, RPL35A, H2AC25, MTCO3P30, OR51C4P, KRTAP1-1, RAP1BP3, RPL17P3, PROP1, USP9YP5,
RPSA, GLCE, RP11-14J7.1, H2AC18, RPL26, HAUS6P2, CDCA7L, RP11-361F19.1, CTC-661I16.2, ELOCP23, UBE2V1P11, KAZALD1, RPS27A, MTND4P29, POR, TCAF1, IFITM8P, TRMT112P4, RP11-174C7.1, RP4-612B15.2, H2AC17, SUPV3L1, RP11-1003J3.1, ATP5PFP1, SUMO2P7,
CCT6A, B3GNT4, SPINT3, C4orf46, EEF1B2, PITHD1, AP000275.64, RP11-235G24.2, GTF2I, VN1R74P, AC093106.6, RPL7A, RMND1, RNF187, RP11-598O12.1, RP11-415H23.4, ISCUP1, DUSP9, CFTRP1, GSTA12P, RIMBP3C, RBMY2AP, KCTD9P4, USP1, AC004941.5
